Organism: Homo sapiens
Source: miEAA, miRWalk GO mature

microRNAs (7):
- hsa-miR-1-3p
- hsa-miR-197-3p
- hsa-miR-18a-5p
- hsa-miR-26b-5p
- hsa-let-7b-5p
- hsa-miR-15b-5p
- hsa-miR-1224-5p

microRNA set: GO0030008 trapp complex
